TG(14:1(9Z)/24:1(15Z)/22:1(13Z))
Homo sapiens, Harmonizome dataset HMDB Metabolites of Enzymes

Link: http://www.hmdb.ca/metabolites/HMDB48052
Set type: metabolite
Association: protein-metabolite associations by manual literature curation
Measurement: association by literature curation

Genes (34):
APOA1 APOA4 APOA5 APOB APOC3 APOE CD36 CEL CES1 CETP CPT1A CPT1B CPT2 DGAT1 DGAT2 LIPA LIPC LIPE LIPF LIPG LPL MGLL MOGAT1 MOGAT2 MOGAT3
MTTP P4HB PLB1 PNLIP PNLIPRP1 PNLIPRP2 PNPLA3 PNPLA4 SLC27A1
